Organism: Xenopus tropicalis
Source: Alliance of Genome Resources disease annotations
Evidence codes: IEA electronic annotation

Associated genes (1):
- sptan1 (spectrin, alpha, non-erythrocytic 1): implicated via orthology, IEA based on SPTAN1 (Hsa)

Disease: developmental and epileptic encephalopathy 5
A developmental and epileptic encephalopathy characterized by global developmental delay and onset in the first months of life of tonic seizures or infantile spasms that has material basis in heterozygous mutation in the SPTAN1 gene on chromosome 9q34.
Identifier: DOID:0080438
Synonyms: DEE5; early infantile epileptic encephalopathy 5; EIEE5
Parent terms: is a early infantile epileptic encephalopathy; is a autosomal dominant disease; is a developmental and epileptic encephalopathy
